GDP-fucose transmembrane transporter activity
Sus scrofa, Gene Ontology annotations

Enables the transfer of a GDP-fucose from one side of a membrane to the other. GDP-fucose is a substance composed of fucose in glycosidic linkage with guanosine diphosphate.

Identifier: GO:0005457
Parent terms: is a purine nucleotide-sugar transmembrane transporter activity
Aspect: molecular function
Evidence codes: IEA electronic annotation

Genes annotated directly (1):
- SLC35C1 (solute carrier family 35 member C1): enables, IEA
